GO term: alpha-amylase activity
Species: Candida albicans SC5314
Database: Gene Ontology annotations
Description: Catalysis of the endohydrolysis of (1->4)-alpha-D-glucosidic linkages in polysaccharides containing three or more alpha-(1->4)-linked D-glucose units.
Identifier: GO:0004556
Parent terms: is a amylase activity
Aspect: molecular function
Evidence codes: IBA biological aspect of ancestor

Genes annotated directly (2):
- MAL2 (oligo-1,6-glucosidase IMA1): enables, IBA
- CAALFM_C504940WA (uncharacterized protein): enables, IBA
